# filopodium

Organism: Homo sapiens
Source: Harmonizome dataset COMPARTMENTS Curated Protein Localization Evidence Scores
Set type: cellular component
Association: protein-cellular component associations by integrating evidence from manual literature curation
Measurement: association by literature curation

Thin, stiff protrusion extended by the leading edge of a motile cell such as a crawling fibroblast or amoeba, or an axonal or dendritic growth cone, or a dendritic shaft. (Gene Ontology, GO_0030175)

Genes (70):
VASP GAP43 ARL4C CD302 CIB1 MYO5A NHERF1 BAIAP2 VIL1 FSCN1 SNAP25 CDC42 PODXL WASHC1 ARF6 MYO3A INPPL1 PPP1R9B NF2 RIPOR2 SYNE2 SYNE1 ITGB3 ANTXR1 ACTN2
SPATA13 MTM1 ABI1 ABI2 ITGAV DAG1 TBC1D10C PALM ITGA3 MYO10 MYO1B GPM6A PDPN MSN UTRN TENM2 VCAM1 EZR CXADR DMD ITGB1 FGF13 TWF2 TWF1 RUFY3
NLGN1 FZD9 LCP1 TRPV4 ACP3 CRP TTYH1 ITGA6 MYO3B CDK5 ENAH FGD4 PPP1R9A DYNC1H1 MYO9B DNALI1 FAT1 EPHA4 ERMN RDX
